microRNA set: Nbea
Species: Mus musculus
Database: miEAA, miRTarBase mature

microRNAs (2):
- mmu-miR-17-5p
- mmu-miR-19b-3p
